# generalized intermediate epidermolysis bullosa simplex 1B

Organism: Danio rerio
Source: Alliance of Genome Resources disease annotations
Evidence codes: IEA electronic annotation

An epidermolysis bullosa simplex that is characterized by widespread blisters that appear at birth or in early infancy and has material basis in heterozygous mutation in the KRT14 gene on chromosome 17q21.

Associated genes (7):
- cyt1 (type I cytokeratin, enveloping layer): implicated via orthology, IEA based on KRT14 (Hsa)
- cyt1l (type I cytokeratin, enveloping layer, like): implicated via orthology, IEA based on KRT14 (Hsa)
- krt17 (keratin 17): implicated via orthology, IEA based on KRT14 (Hsa)
- krt91 (keratin 91): implicated via orthology, IEA based on KRT14 (Hsa)
- krt92 (keratin 92): implicated via orthology, IEA based on KRT14 (Hsa)
- krt96 (keratin 96): implicated via orthology, IEA based on KRT14 (Hsa)
- krt97 (keratin 97): implicated via orthology, IEA based on KRT14 (Hsa)

Identifier: DOID:0080511
Synonyms: EBS1B; epidermolysis bullosa simplex generalized type; Epidermolysis Bullosa Simplex, Kobner; Epidermolysis Bullosa Simplex, Koebner Type; epidermolysis bullosa simplex Koebner type; generalized EBS
Parent terms: is a autosomal dominant disease; is a epidermolysis bullosa simplex
